# outer layer of bladder

Organism: Mus musculus
Source: Alliance of Genome Resources curated wild-type expression
Aspect: anatomical structure

The outer layer of bladder (olbl) (TS:22-TS:28) is the outermost layer of the bladder, subdivided into serosa of bladder (TS:22-TS:28) and adventitia of bladder (TS:22-TS:28). Most of the bladder is covered by serosa, a serous-fluid-secreting outer epithelial surface of the bladder in contact with the coelomic cavity. The fundus (or dome) is surrounded by serosa, the rest of the bladder, in contact with the adjacent connective tissue, is covered by adventitia. The adventitia refers to the outer part of the bladder that is not exposed to the peritoneal cavity but is a connective tissue layer that binds it to the adventitia of adjacent organs. The proportion of the bladder covered by serosa and adventitia is stage dependant, with adventita covering more of the bladder early in development, and the majority covered by serosa later in development. Contains nerve of bladder serosa/adventitia (TS:22-TS:28).

Genes expressed here (1):
- Bnc1 (basonuclin zinc finger protein 1): (TS27, immunohistochemistry) PMID:26923665

Further genes annotated to more specific terms (78):
Stat3, Hoxc9, Bfar, Tomm6, Plekhh1, Cux2, Adad1, Usf1, Hpgd, Ecrg4, St8sia6, Srebf2, Th, Otp, Trim47, Prr5l, Pitx2, Spats2l, Meis1, Myl9, Rtn2, Gm4258, Upk3bl, Zcchc14, Btf3,
Kpna2, Pou3f1, Anapc11, Mrps17, Foxp4, Lhx4, Nfib, Kcnk1, Birc6, Pknox1, Tfdp1, Six6, Bambi, Emilin1, Muc15, Satb1, Lgals1, Xbp1, Fblim1, E2f6, Tspan12, Hmgb1, Crip2, Lims2, Sfrp1,
Zfr, Hoxb13, Six1, Hmgb2, Fbn2, Ldb3, Lmo1, Cic, Uchl1, Fut9, Calca, Nefh, Brd2, Zfp467, Ndrg2, Tpm2, 1110059G02Rik, Atf2, Mpnd, Zfp90, 4930555K19Rik, Nfia, Vip, Eif4h, Nos1,
Ring1, Pgcka1, Tnnc2

Identifier: EMAPA:36077
Parent terms: part of bladder
Child terms with annotated genes: serosa of bladder (69); adventitia of bladder (47); nerve of outer layer of bladder (6)
